Organism: Canis lupus familiaris
Source: Gene Ontology annotations
Aspect: biological process
Evidence codes: IBA biological aspect of ancestor; IEA electronic annotation

Genes annotated directly (1):
- MEI1 (meiotic double-stranded break formation protein 1): involved in, IBA; IEA

Genes annotated directly: involved in, IEA (6):
- ATM (ATM serine/threonine kinase)
- BCL2L11 (BCL2 like 11)
- GSK3B (glycogen synthase kinase 3 beta)
- M1AP
- MSH5 (mutS homolog 5)
- ZCWPW1 (zinc finger CW-type and PWWP domain containing 1)

Further genes annotated to more specific terms (73):
- A0A8I3N126
- A0A8I3NB52
- A0A8I3P6F9
- ANKLE1 (ankyrin repeat and LEM domain containing 1)
- BAG6 (BAG cochaperone 6)
- BRDT (bromodomain testis associated)
- BRIP1 (BRCA1 interacting helicase 1)
- BRME1 (break repair meiotic recombinase recruitment factor 1)
- C14orf39
- C1orf146
- CCNB1IP1 (cyclin B1 interacting protein 1)
- CENPC (centromere protein C)
- CENPS (centromere protein S)
- CENPX (centromere protein X)
- CNTD1 (cyclin N-terminal domain containing 1)
- DMC1 (DNA meiotic recombinase 1)
- DNMT3L (DNA methyltransferase 3 like)
- EME1 (essential meiotic structure-specific endonuclease 1)
- ERCC4 (ERCC excision repair 4, endonuclease catalytic subunit)
- FANCD2 (FA complementation group D2)
- FANCM (FA complementation group M)
- FBXO47 (F-box protein 47)
- FIGNL1 (fidgetin like 1)
- FIRRM (FIGNL1 interacting regulator of recombination and mitosis)
- FOXJ2 (forkhead box J2)
- FOXJ3 (forkhead box J3)
- HFM1
- HORMAD1 (HORMA domain containing 1)
- HORMAD2 (HORMA domain containing 2)
- IHO1 (interactor of HORMAD1 1)
- ING2 (inhibitor of growth family member 2)
- KASH5 (KASH domain containing 5)
- LOC119863904 (zinc finger and SCAN domain-containing protein 21-like)
- MEI4 (meiotic double-stranded break formation protein 4)
- MEIKIN (meiotic kinetochore factor)
- MEIOB
- MEIOC
- MSH4 (mutS homolog 4)
- MUS81 (MUS81 structure-specific endonuclease subunit)
- NDC80 (NDC80 kinetochore complex component)
- PSMC3IP (PSMC3 interacting protein)
- PTTG1 (PTTG1 regulator of sister chromatid separation, securin)
- RAD51 (RAD51 recombinase)
- RAD51C (RAD51 paralog C)
- RAD51D (RAD51 paralog D)
- RAD54B (RAD54 homolog B)
- RAD54L (RAD54 like)
- RNF212 (ring finger protein 212)
- RNF212B (ring finger protein 212B)
- RPL10L (ribosomal protein L10 like)
- SGO1 (shugoshin 1)
- SGO2 (shugoshin 2)
- SLC25A31 (solute carrier family 25 member 31)
- SLX4 (SLX4 structure-specific endonuclease subunit)
- SNRNP200 (small nuclear ribonucleoprotein U5 subunit 200)
- SPATA22 (spermatogenesis associated 22)
- SPO11 (SPO11 initiator of meiotic double strand breaks)
- SUN1 (Sad1 and UNC84 domain containing 1)
- SYCE1 (synaptonemal complex central element protein 1)
- SYCE1L (synaptonemal complex central element protein 1 like)
- SYCE2 (synaptonemal complex central element protein 2)
- SYCE3 (synaptonemal complex central element protein 3)
- SYCP1 (synaptonemal complex protein 1)
- TDRD9 (tudor domain containing 9)
- TERB1 (telomere repeat binding bouquet formation protein 1)
- TERB2 (telomere repeat binding bouquet formation protein 2)
- TEX11 (testis expressed 11)
- TEX12 (testis expressed 12)
- TEX15
- TOP2A (DNA topoisomerase II alpha)
- TOP2B (DNA topoisomerase II beta)
- TRIP13 (thyroid hormone receptor interactor 13)
- ZSWIM7 (zinc finger SWIM-type containing 7)

GO term: meiosis I
The first meiotic nuclear division in which homologous chromosomes are paired and segregated from each other, producing two haploid daughter nuclei.
Identifier: GO:0007127
Synonyms: meiosis I nuclear division
Parent terms: is a meiosis I cell cycle process; is a meiotic nuclear division
Child terms with annotated genes: reciprocal meiotic recombination (43); male meiosis I (11); female meiosis I (4); homologous chromosome segregation (35)
